Organism: Homo sapiens
Source: Harmonizome dataset COMPARTMENTS Text-mining Protein Localization Evidence Scores
Set type: cellular component
Association: protein-cellular component associations from automated text-mining of biomedical literature
Measurement: association by text-mining

Genes (278):
LCT, ANPEP, ALPG, ALPP, ALPL, SI, LAP3, TREH, PTH, SLC34A1, SLC2A2, DPP4, GGT1, FGF23, NHERF1, SLC34A2, PDZK1, CRY1, SLC5A1, SLC6A19, ALPI, SLC9A3, SLC34A3, DNAH8, NPC1L1,
SLC46A1, LRP2, SLC3A1, SLC20A2, SLC15A1, SLC36A1, CBLIF, MEP1B, SLC10A2, SLC47A1, NHERF2, CUBN, MGAM, MEP1A, TMPRSS15, ACE, MME, SLC1A5, CYBRD1, SLC2A5, SLC26A6, GPR148, SLC60A2, SLC26A3, GANAB,
GGT6, GGT7, GGT5, GGTLC1, SLC6A7, SLC11A2, INS, PHEX, SLC22A8, ABCC2, FABP6, GANC, S100G, FOLR1, NT5E, FOLR2, TAP1, SLC5A2, SLC26A2, PLB1, PLA2G1B, ALB, SLC28A2, GUCY2C, ABCG8,
TF, SLC39A10, LTF, ABCB1, CALM3, CALM2, CALM1, SLC17A3, SLC47A2, SLC5A11, ABCC4, C1QTNF5, HEPH, SLC6A20, EZR, SLC17A4, ABCG5, SLC5A10, CFTR, RBSN, SLC5A9, AQP7, EMP1, ENPEP, NHERF4,
GGH, BIN2, SLC28A1, CYP27B1, NBL1, GGT2P, NPR1, SLC26A4, REN, SLC22A12, CSN1S1, NPPA, DMAC2L, SLC19A1, FYRD1, XPNPEP3, GLS2, SLC7A9, CAT, TRPV6, NPEPPS, SLC2A7, GLS, SCARB1, CEL,
ITLN1, SLCO4A1, AGT, SLC9A2, TOB1, SLC5A4, MUC3A, ACE2, SLCO1C1, AQP1, SLC22A6, SLC4A11, XPNPEP2, TCN1, MGP, GAA, GPX5, ABCC3, SLC38A5, GPX4, SLC40A1, SLC9A9, PNLIP, LPO, SLC17A1,
LEAP2, SLC6A18, GPX1, FBP1, CRISP1, SLC22A1, UBQLN3, ASL, SOD2, SCGB2A1, SMPD1, PYY, ENGASE, G6PD, SLC9A5, SLC9A8, GCG, SLC38A1, DPEP1, ATP12A, ATP4A, PCMT1, CBL, MYO1A, SLC29A1,
TRPV5, ADCY2, FUT2, OAZ1, ICMT, MMEL1, STON1, SLC16A5, SLC29A2, CCK, IGBP1, NAALADL1, SLC1A1, FTH1, IGF1, GSR, SLC9A6, LMBR1L, SLC22A3, SLC5A6, FGD1, SLC6A2, ITGA2, PTHLH, FTL,
SRA1, MEPE, ABCG2, B2M, SLC22A13, SLC51A, ACTG1, SHF, TNFSF13B, KL, GSTA3, GSTA4, GSTA2, FADS1, LALBA, GSTA1, SLC13A1, SLC16A6, ADO, ANXA2, WTIP, ODC1, SLC9A1, CYLD, CDX2,
PDZK1IP1, GSS, SLC27A4, SLC26A7, PITRM1, MDH2, NAALAD2, SLCO2B1, MDH1, INA, STRBP, SLC22A10, TGS1, SLC26A1, IP6K2, PPM1K, KNG1, CES1, CRY2, LYZ, SNHG12, SDF4, AMY2A, NAT8, TFRC,
SLC4A5, SLC10A1, AGTR1, LGALS4, CLTRN, IP6K1, STC1, PEMT, ACTB, AQP9, CALB1, MUC2, MUC12, IDH2, GOT2, CALCA, SLC13A2, STARD5, PLAC1, ZMPSTE24, SLC19A3, VDR, G6PC1, MUC17, MVK,
GRIK4, DECR1, SLCO4C1

Gene list: brush border membrane
The portion of the plasma membrane surrounding the brush border. (Gene Ontology, GO_0031526)
